Relations of Homo sapiens ASDURF in curated interaction databases, through Pathway Commons

ASDURF interacts with FLT4 (IntAct) [PMID 35384245]; NFYC (IntAct) [PMID 35140242].